Limited mobility of proximal interphalangeal joint
Homo sapiens, Human Phenotype Ontology gene annotations

Identifier: HP:0006217
Synonyms: Limited mobility of innermost hinge joint
Parent terms: is a Abnormal phalangeal joint morphology of the hand

Genes with this phenotype in their diseases (1):
- WFS1 (wolframin ER transmembrane glycoprotein): Wolfram syndrome 1 (OMIM:222300)
